Organism: Homo sapiens
Source: ChEA3 tissue library, ovary
Content: genes co-expressed with the factor in samples of this tissue

Co-expressed genes (300):
CRH SPMAP2 GATA3 IRX2-DT TPSP2 VGF FOXI1 DUSP13B PSMD6 IRX2 CYP4F22 RTN4RL1 EEF1A2 SULF2 ATP5F1AP2 DBNDD1 RPSAP53 PPIAP14 TRIM37 NME1-NME2 RPSAP17 PRDX1P1 RPSAP66 CTD-2086L14.1 RP11-77O7.1
PPM1D MAOB LIN7A AP1S1 UBE2HP1 AC073900.4 G6PD MSRB2 CIB3 RNFT1P3 SULT2B1 RP11-64K12.1 BATF RP11-514P8.7 CTD-2576F9.1 RPL23AP48 SPATA2L NCOA3 RPSAP10 HEATR6 RPL7AP58 RPS24P8 HSPB1P2 RPS17P13 CLPSL2
RPL10P15 PPIAP31 KLF17P2 EEF1GP1 SMARCD2 RHOD RPL17P43 SLC25A5P6 AC004129.9 AC018755.16 SPTSSB RPL36AP39 RPS8P10 CYCSP39 LAD1 IRX5 EIF4A1P4 SPTSSA RP11-646D13.1 ATP6AP1 TNFRSF18 RPSAP39 MRPL35P2 RP11-283C24.2 RPL7AP4
RPL36AP45 CTC-550B14.1 RPL7AP25 RP11-983G14.3 RPSAP29 PHB1P20 RPSAP19 RPSAP32 KRT18P28 RP11-745A24.2 EEF1B2P4 PPIAP23 RPSAP45 CDK7P1 NHP2P2 LRRC10B HSPB1P1 PFDN4 KRT18P25 BCAS2 KRT32 RPSAP42 RPL7AP66 ZG16B KRT18P10
AC073072.7 C2CD4D RP11-324J13.1 RPL23AP96 RPSAP76 RPS17P2 AC104843.3 RPSAP7 N4BP3 RPSAP5 RPL9P31 RPL12P41 GOLT1A RPL13P RP11-107F6.4 ATP5F1EP2 RP11-184C23.1 RPSAP43 RP11-5P18.10 AC007365.4 MRPL41 SH3BGRL NELFCD NOC2LP1 CTD-2192J16.15
STMN3 RP11-371A22.1 ZNRF1 RPSAP46 RPSAP8 THOC7 KB-1683C8.1 KRT18P35 RP11-621K7.1 ST6GALNAC4 BOLA1 RPL24P2 RPL12P10 ELF5 KRT18P50 NMB SP6 ANXA9 RP11-630I5.1 AC019050.1 SYT12 RPL23AP37 RPL4P1 RP11-448N11.2 NTRK2
UGT1A8 RPSAP14 ASS1P9 PLA2G4F RP11-435F13.2 RPL13P12 RAD51C IGHE LMTK3 RP11-507E23.1 TRBV20OR9-2 MCCC2 RHOV ARMC10P1 RPL35P1 BTF3P8 KRT18P68 FAM131C PADI3 RPS15AP40 RPS6KB1 RPL7AP14 RPL4P2 RP11-133K1.1 RP11-1085N6.1
RPSAP49 RPL7AP31 PISD APPBP2 TUBD1 HPDL RPS15AP1 RPSAP3 SDSL KRT18P39 RPL7AP57 RPL7AP6 PPIAL4C RP11-134F2.7 NHP2 RP11-183G22.1 GYG1P3 RP11-227H15.7 STC1 RPSAP18 NME2 PPDPF NHERF1 RPL18P11 AC005017.2
RPSAP27 RPSAP47 RP4-612B15.2 RP11-140L24.3 ASCL2 PHB1P11 RPL5P8 RPL23AP77 HMGN2P13 CEP15 RPL12P19 FAM178B SYT3 RPL12P26 RP11-389O22.5 RPSAP54 TDRKH AP000620.1 METRN RPS2P48 PIAS3 KRT18P19 ACOT4 RPSAP1 RPSAP15
DPP3 RPSAP40 RP11-462L8.2 GALNT6 SPATC1L RP11-417L14.1 ATP5F1E RPS2P55 RP11-93L14.1 RP11-51F16.8 INAFM1 ARHGDIG RP11-399E6.2 CCDC47 RPS2 RPS10P27 C19orf73 RP11-6K23.1 SLC25A43 PHB1P3 KRT83 RPL36AP10 INPP5J RP11-1O7.1 RPL6P7
GCSHP5 ENDOG MSX2 GALK1 RP11-8J23.1 GDPD3 KRT18P64 TACO1 BTF3P5 RPL7AP30 GPR150 MACROD1 RPSAP2 KRT8P7 UFSP1 RP11-242C24.2 APRT RAB3A RPL12P34 RP11-346C16.4 RP5-1106E3.1 TMEM52 CTD-2186M15.1 USP32 FTSJ3
KRT18P3 RP11-10G12.1 COX6B1P4 RPS23P9 RPS4XP20 CBX1P4 GCSH RPL36AP51 PLOD3 B3GAT3 H2AJ RPS2P7 PTPA ZEB2P1 KRT18P65 BMP5 RP11-24H1.1 SPDEF RPL13P2 RPL13AP2 RPL12P35 TMEM205 TPT1P6 RP11-129B9.1 RPL31P63

Transcription factor: IRX4 (iroquois homeobox 4)
